Compounds and their targets, Probes & Drugs
Organism: Homo sapiens

PD195500: REP (inhibitor; covalent; biochemical pActivity 7.48; cellular pActivity 6.83)
MPro Inhibitor 11b: REP (inhibitor; covalent; biochemical pActivity 7.4; cellular pActivity 6.74); 1A (biochemical pActivity 7.4)
PD194967: REP (inhibitor; covalent; biochemical pActivity 7.62; cellular pActivity 7.25); CTSL (biochemical pActivity 8.92); 1A (biochemical pActivity 7.28)
compound 15l [PMID: 34242027]: REP (inhibitor; covalent; biochemical pActivity 7.72); CTSB (biochemical pActivity 6.7); CTSS (biochemical pActivity 7.29)
XP-59: REP (inhibitor; covalent; biochemical pActivity 7.77)
PD195502: REP (inhibitor; covalent; biochemical pActivity 7.82; cellular pActivity 7.82)
MP13: REP (inhibitor; covalent; biochemical pActivity 8.07; cellular pActivity 8.07)
MI-23: REP (inhibitor; covalent; biochemical pActivity 8.12)
CHAULMOOGRIC ACID: REST (biochemical pActivity 5.58)
PD081351: RET (biochemical pActivity 5.0); KDR (biochemical pActivity 7.28)
AL 8697: RET (biochemical pActivity 5.7); MAPK13 (biochemical pActivity 8.21)
PD081175: RET (biochemical pActivity 6.0); CDK1 (biochemical pActivity 9.1); ERBB2 (biochemical pActivity 5.38)
PD085007: RET (biochemical pActivity 6.0); KDR (biochemical pActivity 7.21)
PD129430: RET (biochemical pActivity 6.3); PDGFRA (biochemical pActivity 6.82); KDR (biochemical pActivity 7.39; cellular pActivity 7.58)
PD129750: RET (biochemical pActivity 6.89)
Pralsetinib: RET (biochemical pActivity 7.11)
PD082580: RET (biochemical pActivity 7.23); KDR (biochemical pActivity 9.3); FLT1 (biochemical pActivity 8.03)
RET V804M-IN-1: RET (biochemical pActivity 7.29; cellular pActivity 5.41)
RET-IN-21: RET (biochemical pActivity 7.7; cellular pActivity 5.36)
vecabrutinib: RET (biochemical pActivity 8.38); BTK (inhibitor; biochemical pActivity 9.14; drug target)
PD201581: RET (biochemical pActivity 8.48; cellular pActivity 7.05); CCDC6 (cellular pActivity 8.8); CRBN (cellular pActivity 6.91)
AD80: RET (biochemical pActivity 8.89)
PD178502: RET (cellular pActivity 5.28)
SU5614: RET (cellular pActivity 6.0)
zeteletinib: RET (inhibitor; biochemical pActivity 8.34)
RET-IN-23: RET (inhibitor; biochemical pActivity 8.74)
soxataltinib: RET (inhibitor; biochemical pActivity 9.4); KDR (inhibitor; biochemical pActivity 8.25)
resencatinib: RET (inhibitor; biochemical pActivity 9.47); KDR (inhibitor; biochemical pActivity 7.66)
vepafestinib: RET (inhibitor; biochemical pActivity 9.7); KIF5B (biochemical pActivity 7.1)
APS03118: RET (inhibitor; biochemical pActivity 9.96)
PD241473: REV1 (biochemical pActivity 4.38)
PD166215: REV1 (biochemical pActivity 5.36)
PD120326: REV1 (biochemical pActivity 5.42)
Islatravir: REVERSE TRANSCRIPTASE (inhibitor; drug target)
Azvudine: REVERSE TRANSCRIPTASE (inhibitor; drug target); ABCB1 (activator)
ALLANTOIN: RGS12 (biochemical pActivity 4.9)
Z55627844: RGS14 (inhibitor; biochemical pActivity 5.44); RGS12 (inhibitor; biochemical pActivity 4.66)
compound II [PMID: 29351497]: RGS17 (inhibitor; biochemical pActivity 4.72)
compound V [PMID: 29351497]: RGS17 (inhibitor; biochemical pActivity 4.84)
compound III [PMID: 29351497]: RGS17 (inhibitor; biochemical pActivity 4.84)
